# regulation of excitatory synapse pruning

Organism: Canis lupus familiaris
Source: Gene Ontology annotations
Aspect: biological process
Evidence codes: IEA electronic annotation

Any process that modulates the frequency, rate or extent of excitatory synapse pruning.

Genes annotated directly (1):
- KCNK13 (potassium two pore domain channel subfamily K member 13): involved in, IEA

Identifier: GO:1905810
Parent terms: is a regulation of synapse pruning
Regulates: regulates excitatory synapse pruning
